Relations of Saccharomyces cerevisiae POP1 in curated interaction databases, through Pathway Commons

POP1 interacts with CCR4 (BioGRID) [PMID 29158339]; CCT4 (IntAct) [PMID 19536198]; IDH2 (IntAct) [PMID 16429126]; NOC4 (BioGRID) [PMID 29361028]; POP2 (BioGRID) [PMID 10209119]; POP4 (IntAct/BioGRID) [PMID 9620854, 11880623, 15637077, 16429126, 16554755, 17881380 and 2 more]; POP5 (IntAct/BioGRID) [PMID 9620854, 16429126, 16554755, 20086051, 23700311]; POP7 (IntAct/BioGRID) [PMID 9620854, 11805826, 11880623, 16429126, 16554755, 17881380]; RPL18A (IntAct) [PMID 16429126]; SSA1 (IntAct) [PMID 19536198]; SSA2 (IntAct) [PMID 19536198]; TAF9 (BioGRID) [PMID 12052880].
POP1 is in a complex with POP4 (IntAct) [PMID 14681455, 17881380, 20086051, 20627997, 22332141, 25205096 and 1 more]; POP5 (IntAct) [PMID 14681455, 17881380, 20086051, 20627997, 22332141, 25205096 and 1 more]; POP7 (IntAct) [PMID 14681455, 17881380, 20086051, 20627997, 22332141, 25205096 and 1 more].